Disease: prostatitis
Species: Drosophila melanogaster
Database: Alliance of Genome Resources disease annotations
Description: Infiltration of inflammatory cells into the parenchyma of PROSTATE. The subtypes are classified by their varied laboratory analysis, clinical presentation and response to treatment.
Identifier: DOID:14654
Synonyms: acute bacterial prostatitis; Asymptomatic Inflammatory Prostatitis; Chronic Bacterial Prostatitis; chronic prostatitis with chronic pelvic pain syndrome
Parent terms: is a prostate disease
Evidence codes: IEA electronic annotation

Associated genes (3):
- Cyp312a1 (Cytochrome P450 312a1): implicated via orthology, IEA based on CYP19A1 (Hsa)
- Cyp4ad1 (Cytochrome P450 4ad1): implicated via orthology, IEA based on CYP19A1 (Hsa)
- Med (Medea): marker via orthology, IEA based on Smad4 (Rno)
